GO term: formin-nucleated actin cable assembly
Species: Candida dubliniensis CD36
Database: Gene Ontology annotations
Description: The aggregation, arrangement and bonding together of a set of components to form a formin-nucleated actin cable. A formin-nucleated actin cable is an actin filament bundle that consists of short filaments organized into bundles of uniform polarity, and is nucleated by formins.
Identifier: GO:0070649
Synonyms: formin-nucleated actin cable formation
Parent terms: is a parallel actin filament bundle assembly; is a formin-nucleated actin cable organization
Aspect: biological process
Evidence codes: IEA electronic annotation

Genes annotated directly (1):
- MYO2 (myosin 2): acts upstream of or within, IEA
